# heptaprenyl diphosphate synthase activity

Organism: Saccharomyces cerevisiae S288C
Source: Gene Ontology annotations
Aspect: molecular function
Evidence codes: IMP mutant phenotype

Catalysis of the reaction: (2E,6E)-farnesyl diphosphate + 4 isopentenyl diphosphate = 4 diphosphate + all-trans-heptaprenyl diphosphate.

Genes annotated directly (1):
- COQ1 (trans-hexaprenyltranstransferase): enables, IMP PMID:9708911

Identifier: GO:0000010
Synonyms: all-trans-heptaprenyl-diphosphate synthase activity; trans-hexaprenyltranstransferase activity
Parent terms: is a prenyl diphosphate synthase activity
